# lipoxygenase

Organism: Homo sapiens
Source: Harmonizome dataset GeneRIF Biological Term Annotations
Set type: biological term
Association: gene-biological term associations from literature-supported statements describing functions of genes
Measurement: association by literature curation

Genes (9):
ALOX12, ALOX15, ALOX5, ALOXE3, DGKE, F3, MAPK1, MMP3, PTGS2
